microRNA set: NONHSAG053689
Species: Homo sapiens
Database: miEAA, NPInter mature

microRNAs (3):
hsa-miR-149-3p, hsa-miR-184, hsa-miR-7-2-3p
